Organism: Homo sapiens
Source: Enrichr library BioPlanet 2019
Set type: genes taking part in a curated pathway
Resource: https://tripod.nih.gov/bioplanet/

Genes (9):
- AKR1A1 (aldo-keto reductase family 1 member A1)
- AKR1C1 (aldo-keto reductase family 1 member C1)
- AKR1C2 (aldo-keto reductase family 1 member C2)
- AKR1C3 (aldo-keto reductase family 1 member C3)
- AKR1C4 (aldo-keto reductase family 1 member C4)
- CYP1A1 (cytochrome P450 family 1 subfamily A member 1)
- CYP1B1 (cytochrome P450 family 1 subfamily B member 1)
- CYP3A4 (cytochrome P450 family 3 subfamily A member 4)
- EPHX1 (epoxide hydrolase 1)

Gene set: Benzo(a)pyrene metabolism
